Organism: Mus musculus
Source: Enrichr library KOMP2 Mouse Phenotypes 2022
Set type: genes associated with a phenotype
Resource: https://www.mousephenotype.org/

Genes (17):
Itgae Pdpr Dyrk1b Ikzf3 Cd46 Dyrk2 Xbp1 Fabp1 Ecrg4 Rab19 Ptdss1 Ppm1m Pkn1 Elmod1 Blnk Avp Stx7

Gene set: Decreased Large Unstained Cell Number (MP:0012361)
